Organism: Homo sapiens
Source: MSigDB C2, Enrichment Map gene sets

Genes (7):
- FASLG (Fas ligand)
- HLA-DRB4 (major histocompatibility complex, class II, DR beta 4)
- CD40 (CD40 molecule)
- HLA-DRB3 (major histocompatibility complex, class II, DR beta 3)
- HLA-DRB1 (major histocompatibility complex, class II, DR beta 1)
- HLA-DRB5 (major histocompatibility complex, class II, DR beta 5)
- CD40LG (CD40 ligand)

Pathway: BIOCARTA_BBCELL_PATHWAY
